# regulation of digestive system process

Organism: Rattus norvegicus
Source: Gene Ontology annotations
Aspect: biological process
Evidence codes: IEA electronic annotation; IMP mutant phenotype

Any process that modulates the frequency, rate or extent of a digestive system process, a physical, chemical, or biochemical process carried out by living organisms to break down ingested nutrients into components that may be easily absorbed and directed into metabolism.

Genes annotated directly (2):
- Ghsr (growth hormone secretagogue receptor): involved in, IEA
- Slc9a3 (solute carrier family 9 member A3): involved in, IMP PMID:12881227

Further genes annotated to more specific terms (53):
- Rplp1 (ribosomal protein lateral stalk subunit P1)
- Apoa2 (apolipoprotein A2)
- LOC100360522 (ribosomal protein P1-like)
- Cldn15 (claudin 15)
- Spink1 (serine peptidase inhibitor, Kazal type 1)
- Neurog1 (neurogenin 1)
- Lep (leptin)
- Ppp3ca (protein phosphatase 3 catalytic subunit alpha)
- Enpp7 (ectonucleotide pyrophosphatase/phosphodiesterase 7)
- Lpcat3 (lysophosphatidylcholine acyltransferase 3)
- Cyp8b1 (cytochrome P450 family 8 subfamily B member 1)
- Kcnq1 (potassium voltage-gated channel subfamily Q member 1)
- Wnk4 (WNK lysine deficient protein kinase 4)
- Sct (secretin)
- Cldn2 (claudin 2)
- Aqp1 (aquaporin 1)
- Crhr2 (corticotropin releasing hormone receptor 2)
- Npr3 (natriuretic peptide receptor 3)
- Nr1h3 (nuclear receptor subfamily 1, group H, member 3)
- Pawr (pro-apoptotic WT1 regulator)
- Abcg8 (ATP binding cassette subfamily G member 8)
- Abcg2 (ATP binding cassette subfamily G member 2)
- Tff2 (trefoil factor 2)
- Stk39 (serine threonine kinase 39)
- Soat2 (sterol O-acyltransferase 2)
- Ptger3 (prostaglandin E receptor 3)
- Wnk3 (WNK lysine deficient protein kinase 3)
- Hamp (hepcidin antimicrobial peptide)
- Nr1h2 (nuclear receptor subfamily 1, group H, member 2)
- Negr1 (neuronal growth regulator 1)
- Prap1 (proline-rich acidic protein 1)
- Hip1r (huntingtin interacting protein 1 related)
- Apoa4 (apolipoprotein A4)
- Drd2 (dopamine receptor D2)
- Dgat1 (diacylglycerol O-acyltransferase 1)
- Apoa1 (apolipoprotein A1)
- Crh (corticotropin releasing hormone)
- Isx (intestine-specific homeobox)
- Neurod1 (neuronal differentiation 1)
- Abcb1a (ATP binding cassette subfamily B member 1A)
- Abcg5 (ATP binding cassette subfamily G member 5)
- Gpr39 (G protein-coupled receptor 39)
- Nmu (neuromedin U)
- Slc22a5 (solute carrier family 22 member 5)
- Ghrl (ghrelin and obestatin prepropeptide)
- Oprk1 (opioid receptor, kappa 1)
- Oxt (oxytocin/neurophysin I prepropeptide)
- Wnk1 (WNK lysine deficient protein kinase 1)
- Tac4 (tachykinin precursor 4)
- Npsr1 (neuropeptide S receptor 1)
- Tifab (TIFA inhibitor)
- Epb41 (erythrocyte membrane protein band 4.1)
- Fgf10 (fibroblast growth factor 10)

Identifier: GO:0044058
Parent terms: is a regulation of system process
Regulates: regulates digestive system process
Child terms with annotated genes: regulation of hindgut contraction (3); regulation of saliva secretion (10); regulation of gastric acid secretion (7); positive regulation of digestive system process (19); negative regulation of digestive system process (21); regulation of intestinal epithelial structure maintenance (2); regulation of pancreatic juice secretion (9); regulation of small intestinal transit (2); regulation of intestinal absorption (19); regulation of gastric motility (3); regulation of defecation (4)
